Organism: Bos taurus
Source: Gene Ontology annotations
Aspect: biological process
Evidence codes: IEA electronic annotation

Genes annotated directly (1):
- SLC4A11 (solute carrier family 4 member 11): involved in, IEA

GO term: borate transport
The directed movement of borate into, out of or within a cell, or between cells, by means of some agent such as a transporter or pore. Borate is the anion (BO3)3-; boron is a group 13 element, with properties which are borderline between metals and non-metals.
Identifier: GO:0046713
Parent terms: is a inorganic anion transport
Child terms with annotated genes: borate transmembrane transport (1)
